Factor: THRA (thyroid hormone receptor alpha)
Species: Homo sapiens
Database: GTRD 20.06
Method: at least one ChIP-seq meta-cluster of the factor in the promoter, -1000 to +100 bp from the transcription start site

Bound genes (122):
- BCKDK (branched chain keto acid dehydrogenase kinase)
- MT-TM (mitochondrially encoded tRNA methionine)
- MT-TW (mitochondrially encoded tRNA tryptophan)
- MT-TT (mitochondrially encoded tRNA threonine)
- AL713866.1
- CASC3 (CASC3 exon junction complex subunit)
- DAB2 (DAB adaptor protein 2)
- PALM (paralemmin)
- RSRP1 (arginine and serine rich protein 1)
- ZNF780B (zinc finger protein 780B)
- JUN (Jun proto-oncogene, AP-1 transcription factor subunit)
- UQCC4 (ubiquinol-cytochrome c reductase complex assembly factor 4)
- APOC1 (apolipoprotein C1)
- LOC101926907 (uncharacterized LOC101926907)
- DNAJB5 (DnaJ heat shock protein family (Hsp40) member B5)
- DEPDC5 (DEP domain containing 5, GATOR1 subcomplex subunit)
- DOT1L (DOT1 like histone lysine methyltransferase)
- MT-TQ (mitochondrially encoded tRNA glutamine)
- EMC7 (ER membrane protein complex subunit 7)
- OXA1L (OXA1L mitochondrial inner membrane insertase)
- LINC01410 (long independently transcribed non-coding RNA 1410)
- ENSG00000279163
- DENND6A (DENN domain containing 6A)
- JMY (junction mediating and regulatory protein, p53 cofactor)
- MT-TE (mitochondrially encoded tRNA glutamic acid)
- ENSG00000278144
- NPAT (nuclear protein, coactivator of histone transcription)
- LOC124902629 (uncharacterized LOC124902629)
- ATM (ATM serine/threonine kinase)
- NXPH3 (neurexophilin 3)
- WDR55 (WD repeat domain 55)
- ILRUN-AS1 (ILRUN antisense RNA 1)
- AC131934.1
- MT-TN (mitochondrially encoded tRNA asparagine)
- GTF3C1 (general transcription factor IIIC subunit 1)
- BX539320.1
- AMBRA1 (autophagy and beclin 1 regulator 1)
- MT-ND2 (mitochondrially encoded NADH dehydrogenase 2)
- UPF2 (UPF2 regulator of nonsense mediated mRNA decay)
- GRM7-AS3 (GRM7 antisense RNA 3)
- CCNG2 (cyclin G2)
- ENSG00000251184
- H1-4 (H1.4 linker histone, cluster member)
- LOC124901355 (translation initiation factor IF-2-like)
- HCP5 (HLA complex P5)
- MT-TD (mitochondrially encoded tRNA aspartic acid)
- DENND4B (DENN domain containing 4B)
- ZNF292 (zinc finger protein 292)
- HCG25 (HLA complex group 25)
- MT-TC (mitochondrially encoded tRNA cysteine)
- OXA1L-DT (OXA1L divergent transcript)
- FDX2 (ferredoxin 2)
- MT-TF (mitochondrially encoded tRNA phenylalanine)
- AL358790.1
- CORO7 (coronin 7)
- MT-TY (mitochondrially encoded tRNA tyrosine)
- TP53INP2 (tumor protein p53 inducible nuclear protein 2)
- ULK4 (unc-51 like kinase 4)
- OBSL1 (obscurin like cytoskeletal adaptor 1)
- SH2D6 (SH2 domain containing 6)
- DANCR (differentiation antagonizing non-protein coding RNA)
- ZC3H18 (zinc finger CCCH-type containing 18)
- NEAT1 (nuclear paraspeckle assembly transcript 1)
- TMCO6 (transmembrane and coiled-coil domains 6)
- PGBD4 (piggyBac transposable element derived 4)
- ENSG00000224043
- IBTK (inhibitor of Bruton tyrosine kinase)
- MIR4449 (microRNA 4449)
- EXOSC9 (exosome component 9)
- SERGEF (secretion regulating guanine nucleotide exchange factor)
- BRWD1 (bromodomain and WD repeat domain containing 1)
- HBP1 (HMG-box transcription factor 1)
- ADAM17 (ADAM metallopeptidase domain 17)
- ENSG00000231471
- DNAJA3 (DnaJ heat shock protein family (Hsp40) member A3)
- EIF4E (eukaryotic translation initiation factor 4E)
- C9 (complement C9)
- MT-CYB (mitochondrially encoded cytochrome b)
- MT-CO2 (mitochondrially encoded cytochrome c oxidase II)
- ENSG00000255568
- CLUL1 (clusterin like 1)
- COQ10A (coenzyme Q10A)
- SNORA26 (small nucleolar RNA, H/ACA box 26)
- CCNT2 (cyclin T2)
- EIF3E (eukaryotic translation initiation factor 3 subunit E)
- DENND6A-DT (DENND6A divergent transcript)
- SLC25A35 (solute carrier family 25 member 35)
- INHA (inhibin subunit alpha)
- APH1A (aph-1A gamma-secretase subunit)
- MT-ND6 (mitochondrially encoded NADH dehydrogenase 6)
- UNKL (unk like zinc finger)
- ENSG00000235035
- EEF2 (eukaryotic translation elongation factor 2)
- ENSG00000167807
- GXYLT1 (glucoside xylosyltransferase 1)
- TXNDC11 (thioredoxin domain containing 11)
- GSTA4 (glutathione S-transferase alpha 4)
- RB1CC1 (RB1 inducible coiled-coil 1)
- SAFB (scaffold attachment factor B)
- LHFPL5 (LHFPL tetraspan subfamily member 5)
- AL031432.3
- SMARCD1 (SWI/SNF related BAF chromatin remodeling complex subunit D1)
- ENSG00000232022
- EP400P1 (EP400 pseudogene 1)
- ADGRG3 (adhesion G protein-coupled receptor G3)
- PMS2CL (PMS2 C-terminal like (pseudogene))
- PNISR (PNN interacting serine and arginine rich protein)
- TIMM13 (translocase of inner mitochondrial membrane 13)
- FGGY (FGGY carbohydrate kinase domain containing)
- BORCS7 (BLOC-1 related complex subunit 7)
- CEP350 (centrosomal protein 350)
- TMEM41B (transmembrane protein 41B)
- MT-TI (mitochondrially encoded tRNA isoleucine)
- MT-TA (mitochondrially encoded tRNA alanine)
- ENSG00000205534
- MT-CO1 (mitochondrially encoded cytochrome c oxidase I)
- MRTFA (myocardin related transcription factor A)
- DBP (D-box binding PAR bZIP transcription factor)
- SAFB2 (scaffold attachment factor B2)
- DRC10 (dynein regulatory complex subunit 10)
- GRAMD1B (GRAM domain containing 1B)
- MT-RNR1 (mitochondrially encoded 12S RNA)
